epoxide hydrolase activity
Pseudomonas aeruginosa PAO1, Gene Ontology annotations

Catalysis of the reaction: an epoxide + H2O = an ethanediol.

Identifier: GO:0004301
Parent terms: is a ether hydrolase activity
Aspect: molecular function
Evidence codes: IDA direct assay

Genes annotated directly (1):
- cif (CFTR inhibitory factor): enables, IDA PMID:20118260
